retinitis pigmentosa 99
Saccharomyces cerevisiae S288C, Alliance of Genome Resources disease annotations

A retinitis pigmentosa that has material basis in mutation in the RLBP1 gene on chromosome 15q26.1.

Identifier: DOID:0061127
Synonyms: RP99
Parent terms: is a retinitis pigmentosa
Evidence codes: IEA electronic annotation

Associated genes (1):
- IDH1 (isocitrate dehydrogenase (NAD(+)) IDH1): implicated via orthology, IEA based on IDH3G (Hsa)
